# Human betaherpesvirus 6B hypothetical protein (gene: U37)

Organism: Homo sapiens
Source: Enrichr library Virus-Host PPI P-HIPSTer 2020
Set type: human proteins that interact, or are predicted to interact, with a virus or viral protein
Resource: http://phipster.org/

Genes (23):
- TRIB3 (tribbles pseudokinase 3)
- TERF2 (telomeric repeat binding factor 2)
- SRC (SRC proto-oncogene, non-receptor tyrosine kinase)
- CSNK2A1 (casein kinase 2 alpha 1)
- YWHAQ (tyrosine 3-monooxygenase/tryptophan 5-monooxygenase activation protein theta)
- YWHAZ (tyrosine 3-monooxygenase/tryptophan 5-monooxygenase activation protein zeta)
- ARHGEF4 (Rho guanine nucleotide exchange factor 4)
- SFN (stratifin)
- STAT1 (signal transducer and activator of transcription 1)
- STAT3 (signal transducer and activator of transcription 3)
- PFAS (phosphoribosylformylglycinamidine synthase)
- CDK2 (cyclin dependent kinase 2)
- YWHAG (tyrosine 3-monooxygenase/tryptophan 5-monooxygenase activation protein gamma)
- CD8A (CD8 subunit alpha)
- EP300 (EP300 lysine acetyltransferase)
- TERF1 (telomeric repeat binding factor 1)
- EZR (ezrin)
- YWHAB (tyrosine 3-monooxygenase/tryptophan 5-monooxygenase activation protein beta)
- YWHAH (tyrosine 3-monooxygenase/tryptophan 5-monooxygenase activation protein eta)
- ELAVL1 (ELAV like RNA binding protein 1)
- APP (amyloid beta precursor protein)
- YWHAE (tyrosine 3-monooxygenase/tryptophan 5-monooxygenase activation protein epsilon)
- GRB2 (growth factor receptor bound protein 2)
